TMED10
Homo sapiens, miEAA, miRTarBase mature

microRNAs (102):
- hsa-miR-30b-3p
- hsa-miR-4692
- hsa-miR-6785-5p
- hsa-miR-6500-3p
- hsa-miR-3689d
- hsa-miR-4514
- hsa-miR-6840-3p
- hsa-miR-3689b-3p
- hsa-miR-6859-5p
- hsa-miR-449b-3p
- hsa-miR-887-5p
- hsa-miR-124-3p
- hsa-miR-4801
- hsa-miR-3916
- hsa-miR-6808-5p
- hsa-miR-6747-5p
- hsa-miR-539-3p
- hsa-miR-4474-3p
- hsa-miR-3689c
- hsa-miR-5047
- hsa-miR-6788-5p
- hsa-miR-4664-5p
- hsa-miR-3929
- hsa-miR-5571-5p
- hsa-miR-3913-5p
- hsa-miR-30a-5p
- hsa-miR-7-5p
- hsa-miR-514b-5p
- hsa-miR-1184
- hsa-miR-4731-3p
- hsa-miR-4330
- hsa-miR-4786-5p
- hsa-miR-3064-3p
- hsa-miR-7156-3p
- hsa-miR-6855-5p
- hsa-miR-149-3p
- hsa-miR-30c-2-3p
- hsa-miR-6851-5p
- hsa-miR-485-5p
- hsa-miR-7854-3p
- hsa-miR-6762-3p
- hsa-miR-6513-5p
- hsa-miR-6812-5p
- hsa-miR-6780a-5p
- hsa-miR-342-5p
- hsa-miR-665
- hsa-miR-192-5p
- hsa-miR-4764-5p
- hsa-miR-485-3p
- hsa-miR-940
- hsa-miR-92a-1-5p
- hsa-miR-4478
- hsa-miR-4722-5p
- hsa-miR-6884-5p
- hsa-miR-6757-5p
- hsa-miR-4649-3p
- hsa-miR-597-3p
- hsa-miR-1827
- hsa-miR-1205
- hsa-miR-3158-5p
- hsa-miR-1910-3p
- hsa-miR-6737-5p
- hsa-miR-3614-5p
- hsa-miR-3125
- hsa-miR-140-3p
- hsa-miR-4768-3p
- hsa-miR-4433a-3p
- hsa-miR-3689a-3p
- hsa-miR-1288-5p
- hsa-miR-17-3p
- hsa-miR-219b-3p
- hsa-miR-6804-5p
- hsa-miR-3613-3p
- hsa-miR-450a-1-3p
- hsa-miR-6511a-5p
- hsa-miR-4728-5p
- hsa-miR-604
- hsa-miR-608
- hsa-miR-5681a
- hsa-miR-1301-3p
- hsa-miR-513c-5p
- hsa-miR-215-5p
- hsa-miR-7160-5p
- hsa-miR-1273h-5p
- hsa-miR-6883-5p
- hsa-miR-4668-5p
- hsa-miR-4710
- hsa-miR-30c-1-3p
- hsa-miR-302f
- hsa-miR-5572
- hsa-miR-3170
- hsa-miR-6779-5p
- hsa-miR-4651
- hsa-miR-7106-5p
- hsa-miR-493-3p
- hsa-miR-6799-5p
- hsa-miR-6893-5p
- hsa-miR-3122
- hsa-miR-647
- hsa-miR-4457
- hsa-miR-6819-5p
- hsa-miR-17-5p
